Organism: Drosophila melanogaster
Source: Gene Ontology annotations
Aspect: cellular component
Evidence codes: IBA biological aspect of ancestor; IEA electronic annotation; ISS sequence or structural similarity

Genes annotated directly (7):
- Dnaaf3: located in, ISS; IEA
- Zmynd10 (Zinc finger MYND-type containing 10): located in, ISS; IEA
- Dnaaf4: located in, IEA
- Dic61B (Dynein intermediate chain at 61B): located in, IEA
- Dnali1: located in, ISS; IEA
- Dnaaf5: is active in, IBA | located in, ISS; IEA
- CG13930 (uncharacterized protein): located in, IEA

GO term: dynein axonemal particle
An aggregation of axonemal dyneins, their specific assembly factors, and broadly-acting chaperones that is located in the cytoplasm.
Identifier: GO:0120293
Parent terms: is a intracellular membraneless organelle; part of cytoplasm
